Organism: Homo sapiens
Source: Human Phenotype Ontology gene annotations

Genes in whose patients this phenotype was looked for and not seen (2):
- PLOD3 (procollagen-lysine,2-oxoglutarate 5-dioxygenase 3): bone fragility with contractures, arterial rupture, and deafness (OMIM:612394, 0/1)
- THBS2 (thrombospondin 2): Ehlers-Danlos syndrome, classic-like, 3 (OMIM:620865, 0/3)

Further genes annotated to more specific terms (54):
- SLC25A13 (solute carrier family 25 member 13)
- F10 (coagulation factor X)
- LMAN1 (lectin, mannose binding 1)
- SLC30A10 (solute carrier family 30 member 10)
- FAH (fumarylacetoacetate hydrolase)
- RINT1 (RAD50 interactor 1)
- MTTP (microsomal triglyceride transfer protein)
- HELLPAR (HELLP associated long non-coding RNA)
- MPV17 (mitochondrial inner membrane protein MPV17)
- OTC (ornithine transcarbamylase)
- PGM1 (phosphoglucomutase 1)
- F7 (coagulation factor VII)
- CLPB (ClpB family mitochondrial disaggregase)
- GGCX (gamma-glutamyl carboxylase)
- AGA (aspartylglucosaminidase)
- CFI (complement factor I)
- COG8 (component of oligomeric golgi complex 8)
- PSMB9 (proteasome 20S subunit beta 9)
- MCFD2 (multiple coagulation factor deficiency 2, ER cargo receptor complex subunit)
- SOS2 (SOS Ras/Rho guanine nucleotide exchange factor 2)
- HLA-DQB1 (major histocompatibility complex, class II, DQ beta 1)
- RNU6ATAC (RNA, U6atac small nuclear)
- ADK (adenosine kinase)
- NR1H4 (nuclear receptor subfamily 1 group H member 4)
- MICOS13 (mitochondrial contact site and cristae organizing system subunit 13)
- F5 (coagulation factor V)
- CYP7B1 (cytochrome P450 family 7 subfamily B member 1)
- MST1 (macrophage stimulating 1)
- F8 (coagulation factor VIII)
- CFH (complement factor H)
- ANO6 (anoctamin 6)
- TCF4 (transcription factor 4)
- VKORC1 (vitamin K epoxide reductase complex subunit 1)
- SLC37A4 (solute carrier family 37 member 4)
- GNE (glucosamine (UDP-N-acetyl)-2-epimerase/N-acetylmannosamine kinase)
- GPR35 (G protein-coupled receptor 35)
- TRMU (tRNA mitochondrial 2-thiouridylase)
- EFL1 (elongation factor like GTPase 1)
- HMGCL (3-hydroxy-3-methylglutaryl-CoA lyase)
- PMM2 (phosphomannomutase 2)
- PRF1 (perforin 1)
- AKR1D1 (aldo-keto reductase family 1 member D1)
- SEMA4D (semaphorin 4D)
- PET100 (PET100 cytochrome c oxidase chaperone)
- AMACR (alpha-methylacyl-CoA racemase)
- ALG12 (ALG12 alpha-1,6-mannosyltransferase)
- F2 (coagulation factor II, thrombin)
- NGLY1 (N-glycanase 1)
- HADH (hydroxyacyl-CoA dehydrogenase)
- HLA-DQA1 (major histocompatibility complex, class II, DQ alpha 1)
- ACAD9 (acyl-CoA dehydrogenase family member 9)
- NBAS (NBAS subunit of NRZ tethering complex)
- AHCY (adenosylhomocysteinase)
- CD46 (CD46 molecule)

Phenotype: Abnormal prothrombin time
Any deviation from the normal amount of time to coagulation in the prothrombin time test, which is a measure of the extrinsic pathway of coagulation. The results of the prothrombin time test are often expressed in terms of the International normalized ratio (INR), which is calculated as a ratio of the patient's prothrombin time (PT) to a control PT standardized for the potency of the thromboplastin reagent developed by the World Health Organization (WHO) using the formula: INR is equal to Patient PT divided by Control PT.
Identifier: HP:0032199
Synonyms: Abnormal PT
Parent terms: is a Abnormality of prothrombin
Child terms with annotated genes: Prolonged prothrombin time (53); Decreased prothrombin time (2)
